abnormal imprinting
Mus musculus, Mouse Genome Informatics, Mammalian Phenotype annotations of single-gene genotypes

defects in the establishment of heritable alterations in the activity of a gene that depend on whether it passed through the paternal or the maternal germline, but that are not encoded by DNA itself

Identifier: MP:0003787
Synonyms: abnormal regulation of gene expression by DNA imprinting; abnormal regulation of gene expression by genetic imprinting
Parent terms: is a genetic imprinting; is a abnormal epigenetic regulation of gene expression

Genes whose perturbation gives this phenotype (18):
- Snrpn (small nuclear ribonucleoprotein N): Snrpn<tm1Rsnk>/Snrpn<+> PMID:16368707
- Ehmt2 (euchromatic histone lysine N-methyltransferase 2): Ehmt2<Gt(ES62)Feil>/Ehmt2<Gt(ES62)Feil> PMID:18039842
- Peg3 (paternally expressed 3): Peg3<tm1.1Jkim>/Peg3<+> PMID:22394678
- Minute (minute imprinted gene in the Igf2 region): Minute/Minute<+> PMID:11923202; Minute/Minute<+> PMID:11001929
- Dnmt3a (DNA methyltransferase 3A): Dnmt3a<em1Hsas>/Dnmt3a<em1Hsas> PMID:37527244; Dnmt3a<em1Hsas>/Dnmt3a<+> PMID:37527244
- Dnmt1 (DNA methyltransferase 1): Dnmt1<tm1Jae>/Dnmt1<tm1Jae> PMID:9679064; Dnmt1<tm1Jrc>/Dnmt1<tm1Jrc> PMID:18221528; Dnmt1<tm1Jrc>/Dnmt1<tm1Jrc> PMID:11290321
- Zfp42 (zinc finger protein 42): Zfp42<Gt(XB238)Byg>/Zfp42<Gt(XB238)Byg> PMID:21233130
- Kcnq1ot1 (KCNQ1 overlapping transcript 1): Kcnq1ot1<tm2Mjh>/Kcnq1ot1<+> PMID:18079696; Kcnq1ot1<tm1Tilg>/Kcnq1ot1<+> PMID:16702402; Kcnq1ot1<tm2Tilg>/Kcnq1ot1<+> PMID:16702402; 4 more
- Gnas (GNAS complex locus): Gnas<Oedsml>/Gnas<+> PMID:11001929; Gnas<tm1Kel>/Gnas<+> PMID:15273686; Gnas<tm3Kel>/Gnas<+> PMID:19136628
- Xist (inactive X specific transcripts): Xist<tm1Nbd>/Xist<tm1Nbd> PMID:11230177; Xist<tm5Sado>/Xist<+> PMID:19036803
- Rasgrf1 (RAS protein-specific guanine nucleotide-releasing factor 1): Rasgrf1<tm2Pds>/Rasgrf1<+> PMID:16314537; Rasgrf1<tm3.1Pds>/Rasgrf1<+> PMID:12740578; Rasgrf1<tm1Pds>/Rasgrf1<+> PMID:11753386
- Igf2 (insulin-like growth factor 2): Igf2<tm4Wrk>/Igf2<+>; Igf2<tm1Rob>/Igf2<tm4.1Wrk> PMID:11432838; Igf2<tm4.1Wrk>/Igf2<+> PMID:11432838
- Zfp57 (zinc finger protein 57): Zfp57<tm1.1Xjli>/Zfp57<tm1.1Xjli> PMID:18854139
- Gnasas1 (GNAS antisense RNA 1): Gnasas1<tm1.1Hju>/Gnasas1<+> PMID:20427744
- Tsix (X (inactive)-specific transcript, opposite strand): Tsix<tm3Jtl>/Tsix<+> PMID:17199041; Tsix<tm3Jtl>/Y PMID:17199041; Tsix<tm2Jtl>/Y PMID:10520993; 1 more
- Smchd1 (SMC hinge domain containing 1): Smchd1<MommeD1>/Smchd1<+> PMID:15890782; Smchd1<MommeD1>/Smchd1<MommeD1> PMID:15890782
- Dnmt3l (DNA methyltransferase 3-like): Dnmt3l<em1Hsas>/Dnmt3l<em1Hsas> PMID:38627502
- Meg3 (maternally expressed 3): Meg3<Gt(pGTi)216Gos>/Meg3<Gt(pGTi)216Gos> PMID:16575184; Meg3<Gt(pGTi)216Gos>/Meg3<+> PMID:16575184; Meg3<tm1Jvs>/Meg3<+> PMID:17014736; 1 more
